Organism: Bos taurus
Source: Gene Ontology annotations
Aspect: biological process
Evidence codes: IBA biological aspect of ancestor; IEA electronic annotation; ISS sequence or structural similarity

Genes annotated directly (5):
- INTS11 (integrator complex subunit 11): involved in, IEA; ISS
- INTS14 (integrator complex subunit 14): involved in, ISS; IEA
- INTS7 (integrator complex subunit 7): involved in, ISS; IBA; IEA
- INTS9 (integrator complex subunit 9): involved in, IEA; ISS
- PPP2CA (protein phosphatase 2 catalytic subunit alpha): involved in, ISS; IEA

Genes annotated directly: involved in, IEA (8):
INTS1, INTS4, INTS15, INTS6, INTS3, INTS12, ARMC5, INTS13

GO term: RNA polymerase II transcription initiation surveillance
A process that promotes premature RNA polymerase II transcription termination of transcripts that are unfavorably configured for transcriptional elongation by releasing RNA polymerase II from bound DNA or promoting RNA polymerase II degradation.
Identifier: GO:0160240
Parent terms: is a nuclear RNA surveillance; part of transcription initiation at RNA polymerase II promoter
